Glyceraldehyde
Homo sapiens, Enrichr library Metabolomics Workbench Metabolites 2022

Set type: enzymes and proteins linked to a metabolite
Resource: https://www.metabolomicsworkbench.org/

Genes (10):
- ALDH9A1 (aldehyde dehydrogenase 9 family member A1)
- ALDH7A1 (aldehyde dehydrogenase 7 family member A1)
- ALDOB (aldolase, fructose-bisphosphate B)
- ALDH1B1 (aldehyde dehydrogenase 1 family member B1)
- ALDH2 (aldehyde dehydrogenase 2 family member)
- ALDH3A2 (aldehyde dehydrogenase 3 family member A2)
- ALDOA (aldolase, fructose-bisphosphate A)
- AKR1B10 (aldo-keto reductase family 1 member B10)
- AKR1B1 (aldo-keto reductase family 1 member B)
- ALDOC (aldolase, fructose-bisphosphate C)
